Organism: Candidozyma auris
Source: Gene Ontology annotations
Aspect: molecular function
Evidence codes: IEA electronic annotation

Genes annotated directly (1):
- CJI97_002259: enables, IEA

GO term: starch binding
Binding to starch.
Identifier: GO:2001070
Parent terms: is a polysaccharide binding
